Sorex tenellus: curated Gene Ontology annotations
Source: UniProt-GOA
Evidence codes: ISS sequence or structural similarity

mitochondrial inner membrane (cellular component, GO:0005743)
- MT-CYB (Cytochrome b): located in, ISS
